Organism: Caenorhabditis elegans
Source: Alliance of Genome Resources disease annotations
Evidence codes: IEA electronic annotation

Associated genes (4):
- mlh-1 (DNA mismatch repair protein S5 domain-containing protein): implicated via orthology, IEA based on MLH1 (Hsa)
- phb-1 (Mitochondrial prohibitin complex protein 1): implicated via orthology, IEA based on PHB1 (Hsa)
- daf-18 (Phosphatidylinositol 3,4,5-trisphosphate 3-phosphatase and dual-specificity protein phosphatase daf-18): implicated via orthology, IEA based on PTEN (Hsa)
- mthf-1 (putative methylenetetrahydrofolate reductase (NADPH)): implicated via orthology, IEA based on MTHFR (Hsa)

Disease: sporadic breast cancer
A breast carcinoma that occurs in people who do not have a family history of that cancer or an inherited change in their DNA that would increase their risk for that cancer.
Identifier: DOID:8029
Parent terms: is a breast carcinoma
